# miR-3064-5p

Organism: Homo sapiens
Source: TargetScan Human 7.2
Method: predicted from conserved seed matches in 3' UTRs; 8mer sites are usually the strongest, then 7mer-m8 and 7mer-A1

Predicted targets whose best site is 7mer-a1 (96):
- SLC7A6 (solute carrier family 7 member 6)
- TRAF3IP2 (TRAF3 interacting protein 2)
- IGFN1 (immunoglobulin like and fibronectin type III domain containing 1)
- CCNQ (cyclin Q)
- KCTD10 (potassium channel tetramerization domain containing 10)
- SLC16A10 (solute carrier family 16 member 10)
- FKBP5 (FKBP prolyl isomerase 5)
- PCF11 (PCF11 cleavage and polyadenylation factor subunit)
- COL22A1 (collagen type XXII alpha 1 chain)
- BMP2K (BMP2 inducible kinase)
- KIAA1614 (KIAA1614)
- SMAD2 (SMAD family member 2)
- CLCN5 (Cl-/H+ antiporter 5)
- ADCYAP1R1 (ADCYAP receptor type I)
- KLHL3 (kelch like family member 3)
- TMEM135 (transmembrane protein 135)
- SLC4A4 (solute carrier family 4 member 4)
- SCN1A (sodium voltage-gated channel alpha subunit 1)
- SLCO3A1 (solute carrier organic anion transporter family member 3A1)
- IPO9 (importin 9)
- ARPC4 (actin related protein 2/3 complex subunit 4)
- TMEM245 (transmembrane protein 245)
- CNTNAP2 (contactin associated protein 2)
- UBFD1 (ubiquitin family domain containing 1)
- BCL2L13 (BCL2 like 13)
- RPS6KL1 (ribosomal protein S6 kinase like 1)
- PCDH1 (protocadherin 1)
- PDE1B (phosphodiesterase 1B)
- BRPF3 (bromodomain and PHD finger containing 3)
- PDGFC (platelet derived growth factor C)
- SETD7 (SET domain containing 7, histone lysine methyltransferase)
- PLEKHO1 (pleckstrin homology domain containing O1)
- CD47 (CD47 molecule)
- RNF220 (ring finger protein 220)
- ZNF24 (zinc finger protein 24)
- JAKMIP2 (janus kinase and microtubule interacting protein 2)
- FAM149B1 (family with sequence similarity 149 member B1)
- SYT2 (synaptotagmin 2)
- NXPH3 (neurexophilin 3)
- SF1 (splicing factor 1)
- TMEM184B (transmembrane protein 184B)
- CNIH4 (cornichon family member 4)
- TNKS (tankyrase)
- ZNF704 (zinc finger protein 704)
- PGF (placental growth factor)
- ZBTB4 (zinc finger and BTB domain containing 4)
- RAB43 (RAB43, member RAS oncogene family)
- CSNK1A1 (casein kinase 1 alpha 1)
- TNFRSF19 (TNF receptor superfamily member 19)
- INTS3 (integrator complex subunit 3)
- SEL1L (SEL1L adaptor subunit of SYVN1 ubiquitin ligase)
- KCNN3 (potassium calcium-activated channel subfamily N member 3)
- PAN2 (poly(A) specific ribonuclease subunit PAN2)
- CDC73 (cell division cycle 73)
- NPSR1 (neuropeptide S receptor 1)
- NXF1 (nuclear RNA export factor 1)
- DDI2 (DDI proteasomal shuttling factor 2)
- AAR2 (AAR2 splicing factor)
- RSBN1L (round spermatid basic protein 1 like)
- WDR7 (WD repeat domain 7)
- EPB41L1 (erythrocyte membrane protein band 4.1 like 1)
- CCDC97 (coiled-coil domain containing 97)
- ELP6 (elongator acetyltransferase complex subunit 6)
- ELP5 (elongator acetyltransferase complex subunit 5)
- RCE1 (Ras converting CAAX endopeptidase 1)
- STX6 (syntaxin 6)
- EXT1 (exostosin glycosyltransferase 1)
- BCL2L2 (BCL2 like 2)
- PLPP3 (phospholipid phosphatase 3)
- SKP1 (S-phase kinase associated protein 1)
- CCNT1 (cyclin T1)
- TNRC18 (trinucleotide repeat containing 18)
- POLR1E (RNA polymerase I subunit E)
- IL11 (interleukin 11)
- MAP2K1 (mitogen-activated protein kinase kinase 1)
- STX3 (syntaxin 3)
- KIF2A (kinesin family member 2A)
- CRTC2 (CREB regulated transcription coactivator 2)
- KLF7 (KLF transcription factor 7)
- ISY1-RAB43 (ISY1-RAB43 readthrough)
- DYRK3 (dual specificity tyrosine phosphorylation regulated kinase 3)
- PHLPP2 (PH domain and leucine rich repeat protein phosphatase 2)
- SEPTIN7 (septin 7)
- PEA15 (proliferation and apoptosis adaptor protein 15)
- BPTF (bromodomain PHD finger transcription factor)
- ATP8B2 (ATPase phospholipid transporting 8B2)
- AVL9 (AVL9 cell migration associated)
- MSRB3 (methionine sulfoxide reductase B3)
- RAP1A (RAP1A, member of RAS oncogene family)
- LOX (lysyl oxidase)
- PHLDB1 (pleckstrin homology like domain family B member 1)
- PTGIS (prostaglandin I2 synthase)
- APPL2 (adaptor protein, phosphotyrosine interacting with PH domain and leucine zipper 2)
- RASL10B (RAS like family 10 member B)
- HMOX2 (heme oxygenase 2)
- HNRNPA1 (heterogeneous nuclear ribonucleoprotein A1)

Predicted targets whose best site is 7mer-m8 (259):
DCAF7, FUNDC2, TAB1, AGO2, CHD1, SLC26A1, RASGEF1A, ABHD4, CENPP, GATA6, ZNF436-AS1, DEDD2, C21orf91, TMEM132E-DT, CYB561D1, SPTBN2, ODF1, IDH2, SRGAP2, DPYSL2, PARP16, ATP6V1G1, ZFP91, TRAM2, KIAA1755,
HEMK1, STN1, KLHDC3, BTG1, SH3PXD2A, PIGO, GSKIP, DUSP16, AC005726.1, TMEM150A, ABCB8, MMP24, COL23A1, NCAPH2, LRRC14, CELSR3, SOX12, SLC25A16, PSEN1, EPC1, UBXN11, PPP1R3B, VPS53, BORCS5, CNTN2,
GPRC5C, DNALI1, SACK1F, GRAMD1B, CADM3, SACK1G, PSD2, AP1S1, FBXO41, HYCC1, OTUD5, CCDC71L, SPRED1, RGMA, AZIN2, P2RY2, RNF121, SUFU, TXLNA, NDST1, SREBF2, ARMC10, PET117, TMED10, YPEL2,
PPP4R2, ADGRB1, CDPF1, GSG1, WIZ, AGFG2, PLEC, ABHD17A, GIT1, LBH, FRMPD3, ELAVL3, SLC30A2, SUSD6, CAMK2G, CMTM4, CDH11, RALY, CHST7, FLNB, LHX4, TCP11, NACC2, PRR5L, CLOCK,
UTP4, SLC6A8, SMURF1, DMBX1, ENSA, NFKBID, CNNM2, JDP2, CPLX2, SENP5, GABBR1, SHPK, CTDSP2, FAIM2, HOOK3, IDE, LCNL1, JMJD7-PLA2G4B, NFYA, SPR, ANKRD52, CAPN12, DERL3, CALU, MYO18B,
PPIL4, OSBP, SLC35E2B, TIMP4, ZNF423, PDE10A, ARIH2, GDF6, NFIX, CCDC6, SMAD3, NOP2, HECTD1, TCAIM, DNAJB9, KPNA2, SAMD14, CSNK1G1, NNAT, TMEM134, KCTD15, MRPL3, ENSG00000258311, NPFFR1, BMERB1,
PRR29, FAM107B, IP6K1, PGLYRP4, ATG2A, LPP, CNOT1, C10orf105, CBX5, GRIK3, PHF24, WDR55, RCC2, C6orf89, TBC1D16, FAM32A, PLPPR2, RTN4RL1, ASCC2, NAP1L4, YBX2, AGAP2, KCNJ13, HAUS5, CLCN6,
PRPF4, CCDC80, SNX22, SMIM12, DNASE1L3, GLYCTK, NFAM1, B4GALNT1, MAPRE3, TUBB6, OTUD7A, N4BP3, LINC02898, SLC2A1, BMF, CLSTN2, HNRNPA2B1, FBXO45, KCNB1, AMER3, KIF5C, PERP, ZFP36L1, WDTC1, LGALS8,
PDE2A, DPYSL3, PER2, POMT2, MGAT5, CELF1, EFR3B, MYD88, DGKG, TRABD2B, DRC5, ASB6, ERGIC1, SNX21, LOC730098, LMAN2L, SZRD1, CDK16, BNIPL, IL16, MSI2, ATP6V0E1, EIF4EBP1, SRC, FUBP1,
PIP5K1A, DZIP1, ABCG8, EHMT2, CCNT2, ATRN, SMG5, RNF8, GBA1, KDM5A, KIAA2012, TP53INP2, MDGA2, CD72, ANXA11, NOVA2, FHIP2B, WIPF2, MOCS1, ZFAND2B, BAK1, MTHFD2, KIF1A, SOCS7, C2CD2,
GFRA2, NAV1, STAT1, ZBTB39, RNF114, SLC35E2A, C22orf39, INPP5K, NPEPPS

Predicted targets whose best site is 8mer (207):
AAK1, AARS2, ABCC1, ABHD15, ABLIM3, ACVRL1, ADGRL1, AGGF1, AGO1, ALS2, AP1G1, AP5M1, AREL1, ARHGAP21, ARHGEF39, ATP1B4, ATP5MF-PTCD1, BABAM2, BACE2, BAG4, BAIAP2L1, BCL9L, BTBD19, BTBD6, CACUL1,
CADM1, CAPRIN2, CASZ1, CCR7, CDIP1, CENPO, CLEC10A, CLMN, CMTM5, COL27A1, COL4A6, CORO1C, CRISPLD1, CRY2, CSF1, CSRNP1, DCPS, DELE1, DEXI, DGCR8, DIRAS1, DKK3, DPP4, DRG1, EI24,
EIF5, ENSG00000197991, FAM124A, FAM162A, FAM168A, FARSB, FBXO24, FBXO33, FGF19, FGF5, FRMPD4, FSTL4, GABRB2, GARRE1, GAS2L1, GATAD2A, GBX1, GDF5-AS1, GGCX, GOLGA7B, GPN2, GPR137, GRIN2B, GUCY1A2, HELLS,
HHAT, HIF1AN, HPS3, HSPB6, IGFBP5, IL6R, ITPRIP, JADE2, JOSD1, JPH1, KCND3, KLHL25, KMT2D, KRABD4, KREMEN2, KRT1, LEMD2, LHX1, LINC03040, LMCD1, LMX1B, M6PR, MAFF, MALSU1, MMD2,
MRPL52, MSRB1, MYH9, NAA40, NDRG3, NECTIN4, NFIC, NHEJ1, NOLC1, NPTXR, NR1I2, NXN, OARD1, OGT, PAX5, PCSK5, PDXDC1, PELP1, PHACTR4, PIK3CB, PIK3IP1, PIP4K2B, PLEKHG3, PNO1, PODN,
POFUT1, POLDIP3, POU2AF1, POU3F3, PREX1, PRKACA, PRMT2IP, PTCD1, PTPN18, PTPRJ, PTPRT, R3HDM4, RAB11FIP4, RAB31, RAB6B, RABEPK, RAD23A, RASSF7, RASSF8, RBM10, REPIN1, REPS2, RHOJ, RNF19B, RNF26,
RORA, RORB, RPGRIP1L, RPL28, RRP15, SAMD1, SAMD4A, SAP30L, SCIMP, SENP1, SEPHS1, SEZ6, SHC3, SHMT1, SHROOM3, SIRPB2, SLC24A4, SLFN11, SLFN13, SMC1A, SORT1, SP7, SPN, SPOCD1, SRRM4,
ST3GAL3, ST8SIA2, TBL1X, TCP1, TGFB2, TMEM178B, TMEM248, TOM1L2, TRAPPC3L, TRPV2, TSPYL5, TTC22, TWNK, TYSND1, UBE2QL1, UBIAD1, VKORC1L1, WASF3, XYLT1, ZBTB3, ZDHHC7, ZFAND3, ZFP1, ZFP69B, ZNF394,
ZNF471, ZNF646, ZNF667, ZNF74, ZNF772, ZNRF2, ZSWIM6
